resistance to chemicals: decreased (glycyl-AMP(1-) residue)
Saccharomyces cerevisiae S288C, Saccharomyces Genome Database phenotype annotations

Parent terms: is a resistance to chemicals: decreased

Genes whose perturbation gives this phenotype (2):
- AFT1 (DNA-binding transcription factor AFT1): null, homozygous diploid PMID:23226166
- FTR1 (high-affinity iron permease FTR1): null, homozygous diploid PMID:23226166
